Set: nucleus subceruleus, right
Species: Homo sapiens
Database: Harmonizome dataset Allen Brain Atlas Adult Human Brain Tissue Gene Expression Profiles
Set type: tissue
Association: gene-tissue associations by differential expression of gene across tissues
Measurement: gene expression by microarray

High expression (1061):
ZNF22, NIPA2, TMSB4Y, EPB41L4A-AS2, GPR37, SIGLEC5, DBH, AQP8, CCDC174, PSG11, SMARCA5, LOC643387, ADGRE2, BORCS5, PLCL1, LILRB1, PARP4, ADAM29, H4C9, ZNF676, USP38, HAPLN3, INPP1, CHMP2B, TRAM1L1,
ZNF565, CILP, LSG1, NFE2, SETSIP, BLZF1, PHF6, ST13P2, GJB2, SLC30A6, ZFYVE16, NPBWR1, ZNF43, SPTLC2, BRD7P3, UBE2L3, TYW3, ICOSLG, ADRA2A, COMP, TARS3, HAUS6, QKI, ZNHIT6, PRDM6,
C1GALT1, PPIAP26, SVIP, DCBLD2, LOC727803, INPP5F, USP54, EPM2A, SENP2, RAB30, PLOD1, DEPDC7, CHURC1, C15orf40, CAGE1, PTGES3, OTUD6B, AAR2, LOC401242, LOC400750, IRX4, PALS1, SMURF1, KIR3DL1, PGM3,
HMGB1P16, DNAJC9, LOC341378, HBB, MAP1LC3BP1, DIPK1A, SULT1C2, ARPIN, SEPTIN7P2, PCDHB1, MATN1-AS1, ARPC3P3, CLEC4M, NKX6-1, LOC441454, RAVER1, SNX5, PSME1, MED28, ZBTB7C, PIGP, RPL37, SET, HBA1, KLHL32,
TP53TG5, ZNF607, FLJ43681, PAX2, ZNF56P, ZNF766, OR1D2, FAM124A, KIAA1958, EVI2A, SUGT1P1, PICSAR, LOC643997, MYOD1, GOLGA7, DDX18, OR8S1, MRPS28, SALL1, CCP110, NOPCHAP1, VAX2, NSA2, KCNE1, TCL1B,
IFIT2, GLTP, LINC02897, TBC1D12, GLYAT, DSTNP3, PABPC5, LOC389842, SLF2, EIF1AY, CHRM5, GTPBP10, GGT3P, KRABD5, BDNF-AS, UFD1, SLC6A5, RPL24, ZNF733P, LYPLAL1, HBP1, NKX2-2, LOC442293, TM6SF2, HSPE1P7,
ZNF829, FAR1, GREM1, ZNF812P, SLC6A19, LOC729839, MOSPD2, SPMIP9, OMG, GPX5, PACC1, ZNF117, HNRNPCL1, RTL4, ABRAXAS2, UBE2NL, KISS1R, TNFRSF8, HBA2, PAX8, ZNF962P, SEC22C, CXCR3, IL17RE, SEPTIN7,
ZNF208, NTN1, COL6A5, MAOA, NACA4P, ATP5F1EP2, CEP97, LITAF, ZCRB1, CEACAM16, SGCE, KRT38, SYNPO2L, MAP1LC3C, CYP7B1, ZNF665, CXCL17, CD99P1, SUGT1, CIMAP2, LOC100288929, PCYT1A, MAN2A1, MAP7, LINC00442,
SELENOP, LOC439951, RHO, SETP10, MND1, FAM120C, CLCA4, AIDA, LRRC8D, HDAC2, RBM34, ZNF146, SLC34A3, SGK2, LOC441601, GCSH, ZNF85, EEF1B2, C9orf85, ZDHHC20, TRMT61A, TH, ZNF99, DDC, PWAR5,
ZNF799, LOC729088, PSMD14, PDE4B, MCCD1, LOC100286895, LENG9, RGPD8, DTD2, EIF3J, CDC42EP2, ZBED11, MTMR10, AMBP, LLPH, KDSR, FGF23, WFDC5, LRCH4, RAB9BP1, LOC402644, NOBOX, CHP2, PRPF40B, LOC389705,
PRM1, RDH11, CCDC177, USP31, TPT1P8, SLC6A9, CCDC152, PLP1, EXOC6B, C9orf152, GGACT, LOC342541, CAT, LIG4, ZNF107, PSPH, THBS2, CHMP5, ZNF728, UBE4A, GTPBP8, BKGD, LY9, ST13P1, PXK,
GALC, ETFRF1, IFNAR1, ST13P18, TCP1P3, RCAN1, CLCN3, SC5D, GTPBP3, EPHB2, EDIL3, KCNS3, GORASP2, SMCR5, MAP4K5, FUT3, TTLL7, RPL23A, ATP10B, SLC6A18, TBX6, HMX3, RNF130, TBCB, CDNF,
KIAA1143, ZNF431, SLC12A2, BBX, PCDH9, ZNF569, TF, LOC100287852, TALDO1, LIPA, CTXN2, CLDN22, ZNF737, SPOCK3, LOC100131360, PSMD10, ZNF626, CTRB1, MYLK, CINP, FAXDC2, PDE11A, C18orf54, KRTAP4-1, ATG2B,
ATG4C, FNTA, FAM13C, OR6C2, ESM1, DMXL1, SLC6A4, LOC650157, TMEM151A, HOXC4, POLR1F, CDKN3, SEMA4D, CCNE2, TMEM135, FEZ1, SCUBE1, SORD, DPY19L4, DRD5, CD33, ENPP6, SYPL1, CALCOCO2, ABCA11P,
CEP170P1, POC1B, MRPL48, BEND6, EBAG9, PDGFA, PARN, SLC18A2, TRAPPC10, ANLN, CASTOR3P, ASTL, RBPJ, TMBIM4, ERMN, ZNF267, LCE1A, TPH2, FOLH1B, MYO1D, SCD, POMP, LINC02249, ELOVL1, NCAM1,
GPR62, ZNF486, RBPJP6, STX18, FAM74A1, RPS26P11, HS3ST3A1, DMRTC2, SNX1, TWF1, PMFBP1, ZNF705A, RHNO1, FLJ30901, CAVIN4, ZNF157, PHF10, ZNF66, RPL23AP7, ZMPSTE24, S100A1, TMEM33, HMGB3P27, SCARB2, KRTAP10-8,
NPC1, NDUFS5P7, TSPAN8, POLR2M, C7orf25, CARTPT, ZNF619, SDAD1, RBMY1A3P, SPRTN, PDIA4, OR11H12, PIEZO2, FRYL, PTMA, ANO4, KLRC2, SLC12A6, DYNC1I2, RNF13, CCNI2, MAL, LPO, ATP5ME, EIF5B,
VCY, CYP11B1, CBR1, PDGFRA, ANKRD55, LYAR, RNF141, SOS2, TMTC2, OR10H2, PKP1, BPNT2, FABP5, TMEM184C, TMEM144, SFT2D1, LINC00852, RAB5B, ABITRAM, FLYWCH2, ERLN, SERPINB2, AMD1, AGXT, DHCR24,
PIGF, LOC286359, PDCD4, CSNK1A1L, KCNJ2, ITGA2, DNAJC3, LENEP, KRTAP13-4, JAM3, ZNF155, IFI27, EIF3IP1, BTF3, CWC15, RAP1A, EIF1P3, LOC441666, SECISBP2L, GABRE, HIP1, SMR3A, SLC35D2, LRIG3, ACTR2,
TCF12, VRK2, LRATD2, PTPRD, SNRPGP15, ZNF624, IFNGR1, ZSCAN30, PSTK, SEPTIN14, SNX6, LTB4R, ZNF675, ENPP2, INSYN2B, REEP3, PFDN4, FOLH1, MEIS2, GAB1, KRTAP5-4, LIPC, FAN1, PATE3, ANXA2P3,
CBFB, NLRP6, KRTAP19-8, SLC66A3, TRIM59, MAFG-AS1, TMEM175, MACC1, FXR1, MMEL1, LCE1C, C21orf91, H3C12, KLHL4, FAM107B, SEPTIN10, LINC00602, HMGCS2, JOSD2, RNASEH1, RIMOC1, ALAS2, GPR12, ZFPM1, FIP1L1,
MCUR1, S1PR5, APOD, LRP11, EFCAB11, SRSF6, CDX1, HOXD1, OR5B17, USP41P, UFM1, EFHD1, CCT6A2P, TRPM6, PA2G4, ZNF257, DNM2, FAM228B, ATP5PB, RTN3, EXOC5, MLPH, OTP, PPIF, CDV3,
LOC644762, MTAP, AKR1C1, FNDC3B, BICRA, ALB, SLC25A51, STX2, PEX2, C18orf32, EGLN3, CXorf38, EQTN, SLAIN1, YWHAEP5, ARHGAP27P1, LOC100128416, FSAF1, SLC13A3, HAGLR, ATP5PDP3, ABHD17B, XIRP1, DCUN1D4, LOC644422,
CDK11B, RBP7, TRPV5, FN3K, UTP14A, RGCC, ARFIP1, ZNF195, CLDN11, CEP104, TTF2, LOC100294391, SBDS, OLMALINC, CDKAL1, SOX7, ATXN1L, CNTNAP4, ABRAXAS1, AQP7P1, SGMS1, BCAM, PTGER1, MOBP, SH3YL1,
ENDOD1, ADAMTS4, OR4C12, WDR89, EPB42, EVI5, SSTR3, GINS4, SLC9B1, ARHGAP21, TRIM29, EEF1E1, TMEM41B, TCL6, LAMP2, RFFL, THAP5, FUT8, HCRTR1, SSU72P1, HMSD, SLC22A3, HOXA2, TRIM10, ZNF708,
LGALS3BP, JPT2, CTNNA3, LINC00320, H1-6, MOG, BMPR2, H3-4, MAGT1, TRAF1, UQCRBP1, AMIGO2, ADM2, NINJ2, PLAAT2, CIMAP1C, CENPE, ZFP90, PLOD3, TPSG1, ZNF595, SOX2-OT, NDUFAF2, KRTAP10-10, FBXO7,
SP100, BTBD16, TWSG1, MYO1E, ANP32CP, DYNC1I2P1, MGC72080, H6PD, UGT8, WHRN, TKT, TMED2, SIM2, LOC392352, MRPL19, MINPP1, PIR, ADGRG2, MKI67, YDJC, PRSS56, DST, FTH1P20, NAA25, OR2W5,
KRABD4, SLC44A1, ATP11A, FAIM, TMEM64, CBR4, NOL7, PIP4K2A, PLIN2, WDR43, SYAP1, CD300C, KRTAP1-3, MAB21L2, DMRT2, SYNJ2, EEF1A1P32, URAD, PTPN22, C1GALT1C1, RFTN2, CDH19, ZNF610, SLC12A1, LOC646050,
CPD, VPS8, HSD17B12, NUDCD2, NDUFS5P2, DHFR2, ZNF713, FAM234A, OR10A4, LINC00471, PLEKHH1, LOC643438, TXLNGY, KIF2A, TBXT, SNX19, GNAI1, TPGS2, ZNF404, FAM157A, ENTPD2, UQCRHP2, PHLPP1, ZNF252P, BRIX1,
CYB561, OR5L2, PPDPF, PAXIP1-AS2, SPEF1, LINC00687, GCA, ZNF90, FAM163A, FRS2, HIBCH, OR2H1, DPH5, PATL2, CCDC90B, FCAMR, FGF1, VIP, SSB, DIMT1, TRIM23, CRBN, RAB4A, QDPR, CSE1L,
FRMD4B, SLIRP, ARHGAP36, SH3BGR, ONECUT1, CRABP1, LOC100288788, INTS13, UQCRB, PRDX4, LOC284072, CDK3, WBP11P1, VAMP3, FMNL2, ANP32BP1, RPL17P50, FOXL2, TPTEP1, LDHAL6A, PPT1, CISD2, F2RL1, ZEB2, IMPG1,
PFDN2, ANKRD17, TMEM245, ZSCAN21, SGCB, PRR5L, CNOT11, NIPAL4, TMEM14B, SLC67A1-AS, KLK6, SEMG2, DACT2, ANP32B, TICAM2, CHD6, IQGAP1, TCEAL7, LRP2, FNTB, GXYLT1, PRRG1, ASB18, HUS1, PTCD2,
FIRRE, ZBTB26, DENND10, BAGE4, MTERF1, ASPA, FCRL2, SRP72, BPGM, VAMP4, SLC20A2, OR4N2, MUC3A, HOXB13, TRIP12, ZNF571, OR2A1, GNAI3, TMEM229A, VSTM5, LIME1, LOC401777, CRIPTO3, HHIP, KRTAP5-9,
FGFR2, RYBP, PAIP2B, FLJ22184, CLTRN, DEFB128, HMGB1P1, KRTAP4-12, OTUD7B, SFR1, PRKCQ-AS1, APBB2, ADIPOR2, GFM1, H2AX, ACOT9, AJM1, RHBDL2, TBCA, PCSK6, CIMIP7, ZDHHC8, HMGN2P15, DLK1, FKBP15,
LINC00334, TOX3, SMIM7, SMARCE1, CD6, COL4A5, UTY, TRPV6, ADGRF5P1, ISX, MBP, OARD1, AXDND1, SUCO, TMC6, INTS5, CEACAM21, TDP1, CHI3L1, FABP5P3, BUB3, DMBT1, MAGEB16, REXO2, ZNF479,
INHBE, MCHR2-AS1, BHLHE23, MT1M, MUC6, STXBP3, RPGRIP1, LINC00626, FBN3, EEF1A1P12, ABCA8, ZNF788P, PICALM, LOC100418883, NKX1-2, SERPINA6, LINC03122, VMP1, BACE2, ZNF503, MTRR, LINC00652, WFDC10B, ERBB3, ADAMDEC1,
LOC647030, RUNX3, ENPP4, CEP20, DPY30, LCE1E, IWS1, ASB16, CEP350, RASGRP4, AQP6, ACSL1, TSPY1, GTF2A2, SKA3, ALG9, GCH1, PMS2P4, MAG, LINC01191, C1orf122, VPS4B, FTHL17, VMAC, CNP,
LOC389199, PSAT1, TTC32, TMEM38B, GAB4, ATAD3C, ZNF100, EOGT, PLCXD3, GUSBP1, IKZF5, ZNF443, FLJ37035, LINC00847, TMEM134, SERF1B, PROX2, GRPR, SOX10, PRELID2, BACE1, KLRC3, HBD, GBP6, PRR4,
ZNF280A, BAZ1A, PMP2, LOC100289060, SSBP1, COPG2, OR8G2P, RAB2B, RASGRP3, RASSF2, RRBP1, COL14A1, FAM8A1, METAP1D, SCGB1A1, TEDAR, CA3, TRAK2, SNHG5, RPL32, PRDX1, POLR3B, LPIN3, GSN, FMO5,
KLRC4, STAMBP, PDE1C, SLC35A5, RPS26, HTR2C, TMEM255A, ANKIB1, NKAPL, INTS14, SYS1, POGLUT1, GPN3, SPAG9, TMEM171, LOC493754, CCDC88A, CA5B, FLVCR1, CD22, KLHDC7A, OR8U9, SPOPL, MYOG, COX6C,
EFCAB3, PTP4A2, MRPL30, PLPP2, PTGES2-DT, TBXAS1, NR0B2, ATL3, KIAA1328, ENG, C10orf90, PLIN3, SYCE1L, RAB42, KIF5B, ROCK1, RNASE1, LGR5, B3GNT6, BRAP, PRTFDC1, MPZL1, ATP8A1, CHORDC1, INSIG1,
TYMSOS, NOP56P2, ERCC2, PENK, ADARB2-AS1, C12orf60, PAPSS1, PAFAH1B2, HOXA3, CAPZA2, LOC79160, SMIM10, PKP4, PSMD5, ERMP1, AGPAT4, MBOAT1, CCDC127, PRKACB, LACTB2, SHTN1, HASPIN, GIGYF2, LOC100131785, SH3BGRL,
OR10H5, FKBP4, TMC7, CLDND1, PAX1, BOK, PIGK, GTPBP4, GABRQ, NFYB, TM9SF3

Low expression (533):
PRB1, TMEM234, AXIN2, CCDC22, KLHL34, PKD1, WDR73, ZAN, SLC25A34, CYP3A7, MOK, MKNK1, CYSRT1, ENTPD7, LRFN4, HSD17B1, PKD1P1, ELP5, PPP1R15A, TCF3, DCAF11, MED9, LDB1, ARMH1, ANKRD13D,
BIN3, DAB2IP, CSRNP1, ENTR1P2, REL, PPP1R35, CDH3, PDSS1, VARS2, PPP5C, BDH1, GALNS, LOC728613, CD164L2, STK11IP, CYP21A2, CTDNEP1, PPP6R2, CIART, RAD9A, ACTL8, CXXC1, NFKBIL1, PRPF31, IDUA,
LINC02145, ABCB9, ARMC7, C2orf81, NOL12, ZMYND19, FAAP100, VPS45, DUSP23, ESS2, NELFB, GYS1, ERGIC1, SUV39H2, ZNF541, VPS33A, SNAPC4, CSNK1E, USP44, FOXD4L3, RBM15, MEGF8, GJD2, GAA, GTPBP1,
AOC2, WDR77, COLEC10, AP1G2, WNK2, LMAN2, DAG1, CLUH, RCOR1, PGAP6, STUB1, LOC90834, SUSD6, ATG4D, STK36, GAK, CHRDL1, FASTK, SGSM3, INTS3, COLGALT1, IL23A, SPNS1, LYPLA2P1, DGKA,
ARRDC1, LIN28A, RTEL1, TXNDC11, BAHD1, FDXR, LINC00900, ZNF202, KCNIP2, BAP1, CFAP410, GATD1, TNFSF12, PCDHB14, ANKRD54, SCAP, PORCN, H1-10, POM121L8P, KLHL36, BAZ2A, HCG9, TNPO2, B4GALNT4, FIZ1,
ZNF764, NEURL4, RNF32-DT, COLQ, GNB2, SLC16A13, TTC8, ELMO3, C5orf34, SBNO2, DNAJC25, PLEKHA3, CENPL, GIT1, LINC00115, PADI6, MICAL1, STX5, ENKD1, CBS, ULK3, DCP1B, ODAD3, IQSEC3P3, KIAA0753,
PLEKHJ1, ZNF546, ELL, NOC2L, FLJ45248, ITPKC, LOC731157, PPP1R16A, FPGS, PI4KAP2, NAT14, BICDL1, UTP6, ZNF875, CYBC1, FBXL6, CHKB, CDK10, GOLGA2P10, SRF, HYLS1, STK17B, ZGLP1, ATAD3B, NPEPL1,
NYAP1, CHTF18, UBXN6, PAQR3, RASD1, TPTE2P6, DGCR6, MATCAP1, PLXNB2, PABPN1, PRMT8, SBK1, OVCA2, COQ6, CRTC2, OCLM, MST1P2, ARHGEF3, PTP4A3, KPTN, RNF40, E4F1, MIA2, ABCC10, TFIP11,
LRRC23, NSUN6, CCL14, RGS16, SLC35E2B, NALCN, NEIL1, MGAT2, ROBO3, GRIK5, EMD, SLC35B4, SLC35F6, LOC100132304, KCNQ2, MAP4K2, CNNM1, PYCR3, TASP1, KLLN, MTFR1L, METAP1, FANCG, RHOT2, HTT,
LY6G5B, PCDHGB8P, DESI2, WDR18, FAM226A, MUS81, AP3D1, CTAGE4, IPO9, PTER, LNX2, VWCE, CPSF4, LOC441722, EXTL3, SOX4, SPATC1, PRRC2A, RAPGEF1, ENDOG, VN1R2, SLC39A3, ZGPAT, TSPAN4, GPC1,
PRPS1, AP4M1, CCNL2, ATF6B, RMDN2, NOXA1, LOC401913, GLDC, FAAP24, TBCD, SLC33A2, SLC35H1, SEC31B, TLE5, DKFZp434L192, THADA, RSBN1, TRIM17, TESK1, FOSB, PPIL2, PRSS55, RGL2, TMEM131, IFNE,
LSMEM1, RXRB, LARP1B, CTSF, MMP23A, NDRG4, BRSK2, FOSL2, ZNF717, ZNF77, CKB, RAD51AP2, PCGF3, CHRNA9, GAS2L1, ZNF335, PROKR2, BRD1, TMEM240, NT5M, CYP2C18, PTGR3, TUB, PER1, CATSPER2P1,
IL36R, BAD, TPRX1, SPSB3, FBXO44, TBC1D3F, ADGRL1, ACCS, AUP1, LETMD1, OPRD1, NYAP2, HTRA2, WRAP73, PRODH, CYAT1, PTPN18, MICB, LEFTY1, LAMTOR3, SESN2, CD177, FHIP2A, ITPR1, PPP1CA,
CRTC1, FREM1, NPIPB8, ACSF3, DGCR5, HCFC1, MAPK7, IL11RA, PPP1R9B, TARBP2, SLC26A10P, PRRT3, MXD4, MAP3K14, TCTN2, URB2, AGAP3, MAPK8IP3, AFAP1-AS1, MIGA2, POU6F1, VRK3, CLK2P1, SCYL1, SLC25A42,
TRMT1, OVGP1, UBXN11, LGALS3, AMY2A, SLC19A2, LRRC66, TBC1D14, TLCD2, RNF123, ZNF534, CCDC81, SSR2, NADK, DVL1, BTBD6, ZMAT5, WNT8A, LMO7, ARHGAP39, PLEKHH3, MAPKBP1, EIF4G1, LMBR1L, CALHM2,
EMX2OS, DSCR4, IQCN, CDK16, LSM14B, SHANK2, TIGD5, GAS2L2, IZUMO4, TBC1D3, ZNF512B, PIK3CD, GSK3A, BSDC1, WFDC1, SLC66A2, ARFRP1, POLE, UBN1, MCM3AP, LOC645937, CHPF, GPR162, LOC100133315, COPS8,
SYCP2L, SLC7A5P2, LOC729732, PYCR1, SIPA1L1, LY6E, DNASE1L1, TSPOAP1, GYPB, XRCC1, TRIM45, CEP131, LOC100287728, TCEA2, XKR7, ABTB1, NMUR1, PTPRS, IFT122, WDR90, QSOX2, TRRAP, BTBD2, SFXN3, DECR2,
MTA1, DORIP1, BRSK1, BRD2, PHRF1, CSNK1G2, RETREG2, PCDHB10, IL17RC, ARSG, TMUB1, LOC392145, WDR55, ZP3, PCDHB2, TMT1B, COG2, BORCS6, CC2D1A, R3HDM4, NPVF, CES2, ZDHHC16, DDX41, PI4K2B,
BRME1, BRMS1L, SETD6, INTS6, ULK1, P4HTM, TTC21A, FHAD1, XPO5, GPR135, FBF1, NOLC1, MRPS34, PMPCA, RPUSD3, SLC37A1, DAGLB, SMPD3, GPR173, LINC00937, PRR12, PILRB, PUS1, PRPF4, DNAH1,
ZNF346, NEURL2, SLC2A8, MRNIP, FERRY3, DALRD3, SLC37A3, GALNT3, B4GALT3, NTN5, ZNF205-AS1, ACP2, ME3, APEX1, ARMC6, RABL2B, TOP6BL, NELFCD, ZNF526, SRGAP3, HROB, PPP1R37, RFT1, SCNN1G, PCDHB8,
ZNRF2P1, DHX37, MIR7-3HG, PRECSIT, ZDHHC18, FGD6, NSUN5P2, KNTC1, DHX58, ADAMTS16, SGSM2, NABP1, NR4A3, KCTD2, TPGS1, SUGP2, CCDC88B, TMEM143, OGG1, FBXL12, DBN1, LOC100131826, ATG16L2, CPLX4, MAMDC4,
LINC02880, METTL21C, TLCD3A, ZNRF3, MKNK2, RANBP10, THUMPD2, KIF3B
